Organism: Homo sapiens
Source: KEA3, PIPs library
Content: binding partners predicted by PIPs

Interacting proteins (135):
- AGTR1 (angiotensin II receptor type 1)
- AMBP (alpha-1-microglobulin/bikunin precursor)
- ANXA1 (annexin A1)
- ANXA2 (annexin A2)
- AREG (amphiregulin)
- ASGR2 (asialoglycoprotein receptor 2)
- ATP2A3 (ATPase sarcoplasmic/endoplasmic reticulum Ca2+ transporting 3)
- BTC (betacellulin)
- C1QA (complement C1q A chain)
- CALM2 (calmodulin 2)
- CAPN2 (calpain 2)
- CASP1 (caspase 1)
- CAV1 (caveolin 1)
- CBL (Cbl proto-oncogene)
- CBLB (Cbl proto-oncogene B)
- CBLC (Cbl proto-oncogene C)
- CCN1 (cellular communication network factor 1)
- CCN4 (cellular communication network factor 4)
- CCN5 (cellular communication network factor 5)
- CD160 (CD160 molecule)
- CD44 (CD44 molecule (IN blood group))
- CD82 (CD82 molecule)
- CDC25A (cell division cycle 25A)
- CEACAM1 (CEA cell adhesion molecule 1)
- CEL (carboxyl ester lipase)
- CELSR1 (cadherin EGF LAG seven-pass G-type receptor 1)
- CFH (complement factor H)
- COL5A1 (collagen type V alpha 1 chain)
- CSH2 (chorionic somatomammotropin hormone 2)
- CTTN (cortactin)
- DCC (DCC netrin 1 receptor)
- DCN (decorin)
- DLG1 (discs large MAGUK scaffold protein 1)
- DNM2 (dynamin 2)
- DPP8 (dipeptidyl peptidase 8)
- EGF (epidermal growth factor)
- EGFR (epidermal growth factor receptor)
- EPHA2 (EPH receptor A2)
- EPS15 (epidermal growth factor receptor pathway substrate 15)
- ERBB2 (erb-b2 receptor tyrosine kinase 2)
- ERBB4 (erb-b2 receptor tyrosine kinase 4)
- EREG (epiregulin)
- ESR1 (estrogen receptor 1)
- EZR (ezrin)
- F12 (coagulation factor XII)
- FER (FER tyrosine kinase)
- FRS2 (fibroblast growth factor receptor substrate 2)
- GAB1 (GRB2 associated binding protein 1)
- GNAI2 (G protein subunit alpha i2)
- GNAT1 (G protein subunit alpha transducin 1)
- GRAP (GRB2 related adaptor protein)
- GRB10 (growth factor receptor bound protein 10)
- GRB14 (growth factor receptor bound protein 14)
- GRB2 (growth factor receptor bound protein 2)
- GRB7 (growth factor receptor bound protein 7)
- GRIA3 (glutamate ionotropic receptor AMPA type subunit 3)
- GRIN1 (glutamate ionotropic receptor NMDA type subunit 1)
- H3-4 (H3.4 histone, cluster member)
- HBEGF (heparin binding EGF like growth factor)
- HCLS1 (hematopoietic cell-specific Lyn substrate 1)
- HGS (hepatocyte growth factor-regulated tyrosine kinase substrate)
- HLA-A (major histocompatibility complex, class I, A)
- HSP90AA1 (heat shock protein 90 alpha family class A member 1)
- HSP90B1 (heat shock protein 90 beta family member 1)
- HYAL2 (hyaluronidase 2)
- ICAM3 (intercellular adhesion molecule 3)
- IGFBP7 (insulin like growth factor binding protein 7)
- IGHE (immunoglobulin heavy constant epsilon)
- IL6ST (interleukin 6 cytokine family signal transducer)
- ITGB4 (integrin subunit beta 4)
- JAG2 (jagged canonical Notch ligand 2)
- JAK2 (Janus kinase 2)
- JUP (junction plakoglobin)
- KCNIP3 (potassium voltage-gated channel interacting protein 3)
- KLK6 (kallikrein related peptidase 6)
- KRT18 (keratin 18)
- KRT8 (keratin 8)
- LCP2 (lymphocyte cytosolic protein 2)
- MAP4K1 (mitogen-activated protein kinase kinase kinase kinase 1)
- MDN1 (midasin AAA ATPase 1)
- MERTK (MER proto-oncogene, tyrosine kinase)
- MET (MET proto-oncogene, receptor tyrosine kinase)
- MT2A (metallothionein 2A)
- NCK1 (NCK adaptor protein 1)
- NCK2 (NCK adaptor protein 2)
- NF2 (NF2, moesin-ezrin-radixin like (MERLIN) tumor suppressor)
- PARD6A (par-6 family cell polarity regulator alpha)
- PCDH7 (protocadherin 7)
- PDGFRB (platelet derived growth factor receptor beta)
- PIK3R2 (phosphoinositide-3-kinase regulatory subunit 2)
- PLAUR (plasminogen activator, urokinase receptor)
- PLD1 (phospholipase D1)
- PLD2 (phospholipase D2)
- PLSCR1 (phospholipid scramblase 1)
- PRKCA (protein kinase C alpha)
- PRKD1 (protein kinase D1)
- PROZ (protein Z, vitamin K dependent plasma glycoprotein)
- PTK2B (protein tyrosine kinase 2 beta)
- PTK6 (protein tyrosine kinase 6)
- PTPN1 (protein tyrosine phosphatase non-receptor type 1)
- PTPN2 (protein tyrosine phosphatase non-receptor type 2)
- PTPN6 (protein tyrosine phosphatase non-receptor type 6)
- PTPRJ (protein tyrosine phosphatase receptor type J)
- PTPRS (protein tyrosine phosphatase receptor type S)
- RASA1 (RAS p21 protein activator 1)
- RIPK1 (receptor interacting serine/threonine kinase 1)
- ROBO1 (roundabout guidance receptor 1)
- SERPINA3 (serpin family A member 3)
- SERPINA6 (serpin family A member 6)
- SERPINI1 (serpin family I member 1)
- SH3KBP1 (SH3 domain containing kinase binding protein 1)
- SHC3 (SHC adaptor protein 3)
- SIGLEC6 (sialic acid binding Ig like lectin 6)
- SOCS1 (suppressor of cytokine signaling 1)
- SOCS3 (suppressor of cytokine signaling 3)
- SOS1 (SOS Ras/Rac guanine nucleotide exchange factor 1)
- SPOCK2 (SPARC (osteonectin), cwcv and kazal like domains proteoglycan 2)
- SRC (SRC proto-oncogene, non-receptor tyrosine kinase)
- STAM2 (signal transducing adaptor molecule 2)
- STAT1 (signal transducer and activator of transcription 1)
- STAT3 (signal transducer and activator of transcription 3)
- STAT5A (signal transducer and activator of transcription 5A)
- STAT5B (signal transducer and activator of transcription 5B)
- STAT6 (signal transducer and activator of transcription 6)
- TESK1 (testis associated actin remodelling kinase 1)
- TFRC (transferrin receptor)
- TGFA (transforming growth factor alpha)
- THOP1 (thimet oligopeptidase 1)
- TNC (tenascin C)
- TNS1 (tensin 1)
- VASP (vasodilator stimulated phosphoprotein)
- VAV1 (vav guanine nucleotide exchange factor 1)
- VAV3 (vav guanine nucleotide exchange factor 3)
- WAS (WASP actin nucleation promoting factor)
- WASL (WASP like actin nucleation promoting factor)

Kinase: ERBB3 (erb-b2 receptor tyrosine kinase 3)
